# CHAMP1 (chromosome alignment maintaining phosphoprotein 1)

Organism: Homo sapiens
Source: TFLink, small- and large-scale evidence

Targets (168):
ADGRV1 AFG2B AGAP4 AHI1 AKR1E2 ALG10 ALKBH3 ANKRD17 ANKRD45 ANXA2R ARHGAP11B ARHGEF12 ARID3A ATL2 ATR BCAP29 BHLHE40 BRPF1 BUB1 C11orf68 C2orf69 CA1 CALM1 CALM2 CALM3
CCDC152 CCNA2 CCNT1 CDAN1 CDCA2 CENPC CENPE CENPF CHGB CKAP5 COMMD2 COX16 CPOX CRPPA CRYZL1 CSTPP1 CT45A1 CT45A10 DENND1B DENND4A DET1 DIAPH1 DOCK7 DRAP1 EIF4E
EIF5A2 ENOSF1 FAM133B FER FMC1 FRA10AC1 GBE1 GFM1 GLRA1 GPBP1 GPR19 GPR6 GSTCD GTF3C3 GYPB GYPE H2AC14 H3C1 HSD17B12 HTR5A HUS1 INTS12 ISLR2 KCTD9 KDM3B
KLRC4 KLRC4-KLRK1 LAMB1 LRBA LRRD1 LUC7L2 MAN2A2 MAPK6 MED4 MFAP3L MIS18BP1 MNAT1 MRPS27 MRPS33 MS4A6A MSANTD4 MTERF1 NFE2 NFIA NGDN NOC3L NUF2 NXT2 OR4K17 OR52A5
OSGIN2 PAXBP1 PCLAF PCOLCE PDE4C PDE7A PLAC1 PNPT1 POLR2C PPIG PRKD1 PSMD6 PTCD2 PXK RAB11A RARRES1 RBM17 RBM20 RBM45 RCHY1 RESF1 RGS5 RMND5A RNF216 RPRD1A
SAGE1 SAMSN1 SCAF4 SCG3 SEC22B SECISBP2L SGO2 SLC25A15 SLC35E2A SLC40A1 SMIM8 SMYD3 SNRPD1 SNX11 SP5 SPOCD1 SPRYD7 STAM2 STK38L SYT14 TAFA2 TCERG1 TERB2 TRAM1 TRIP4
TSLIG3B TTC5 TXNL1 UBE4A UBR3 UHRF2 USP15 VTA1 WDR11 YPEL1 ZC3H13 ZFPM2 ZNF138 ZNF148 ZNF221 ZNF268 ZNF391 ZRANB2
